# endocytosis: decreased (part 3 of 3)

Organism: Saccharomyces cerevisiae S288C
Source: Saccharomyces Genome Database phenotype annotations

The uptake and delivery of external materials or membrane constituents by the invagination of a small region of the plasma membrane to form a new membrane-bounded vesicle.

Genes whose perturbation gives this phenotype, continued:
- CAX4: null, systematic mutation set, defective internalization of a chimeric Snc1p reporter, GFP-Snc1-Suc2 PMID:19506040
- CHO2 (phosphatidylethanolamine N-methyltransferase): null, systematic mutation set, defective internalization of a chimeric Snc1p reporter, GFP-Snc1-Suc2 PMID:19506040
- TMA7: null, systematic mutation set, defective internalization of a chimeric Snc1p reporter, GFP-Snc1-Suc2 PMID:19506040
- NPR1: null, systematic mutation set, nitrogen starvation, class 1 mutant specifically defective in starvation-induced internalization of Mup1p with fluorescen PMID:32744498
- EMA17: null, systematic mutation set, nitrogen starvation, class 1 mutant specifically defective in starvation-induced internalization of Mup1p with fluorescen PMID:32744498
- ATG21: null, systematic mutation set, defective internalization of a chimeric Snc1p reporter, GFP-Snc1-Suc2 PMID:19506040
- IMP21: null, systematic mutation set, defective internalization of a chimeric Snc1p reporter, GFP-Snc1-Suc2 PMID:19506040
- DFG10: null, systematic mutation set, defective internalization of a chimeric Snc1p reporter, GFP-Snc1-Suc2 PMID:19506040
- PAC10: null, systematic mutation set, defective internalization of a chimeric Snc1p reporter, GFP-Snc1-Suc2 PMID:19506040
- UBX3: null, classical genetics, decreased internalization of Lucifer Yellow PMID:26362318; reduction of function, classical genetics, decreased internalization of Lucifer Yellow PMID:26362318
- SEC28: null, systematic mutation set, defective internalization of a chimeric Snc1p reporter, GFP-Snc1-Suc2 PMID:19506040
- MOD5: null, systematic mutation set, defective internalization of a chimeric Snc1p reporter, GFP-Snc1-Suc2 PMID:19506040
- CLN2: null, systematic mutation set, defective internalization of a chimeric Snc1p reporter, GFP-Snc1-Suc2 PMID:19506040
- YLR428C: null, systematic mutation set, defective internalization of a chimeric Snc1p reporter, GFP-Snc1-Suc2 PMID:19506040
- GTS1: null, classical genetics PMID:17449140
- CAP2: null, classical genetics, defective internalization of a chimeric Snc1p reporter, GFP-Snc1-Suc2 reporter PMID:19506040; null, systematic mutation set, defective internalization of a chimeric Snc1p reporter, GFP-Snc1-Suc2 PMID:19506040
- OSI1: null, systematic mutation set, defective internalization of a chimeric Snc1p reporter, GFP-Snc1-Suc2 PMID:19506040
- DFG16: null, systematic mutation set, defective internalization of a chimeric Snc1p reporter, GFP-Snc1-Suc2 PMID:19506040; null, systematic mutation set, nitrogen starvation, class 1 mutant specifically defective in starvation-induced internalization of Mup1p with fluorescen PMID:32744498
- CAP1: null, classical genetics, defective internalization of a chimeric Snc1p reporter, GFP-Snc1-Suc2 reporter PMID:19506040; null, systematic mutation set, defective internalization of a chimeric Snc1p reporter, GFP-Snc1-Suc2 PMID:19506040; null, classical genetics, moderate defect in fluid-phase endocytosis PMID:24039741
- YDL034W: null, systematic mutation set, nitrogen starvation, class 1 mutant specifically defective in starvation-induced internalization of Mup1p with fluorescen PMID:32744498
- YMR031W-A: null, systematic mutation set, defective internalization of a chimeric Snc1p reporter, GFP-Snc1-Suc2 PMID:19506040
- EMC5: null, systematic mutation set, defective internalization of a chimeric Snc1p reporter, GFP-Snc1-Suc2 PMID:19506040
- SMA1: null, systematic mutation set, defective internalization of a chimeric Snc1p reporter, GFP-Snc1-Suc2 PMID:19506040
- ACT1: conditional, classical genetics, uptake partially defective at 24 °C, completely blocked at restrictive temperature 37 °C PMID:8335001; conditional, classical genetics, stronger uptake defect at 24 °C than act1-1, but not completely defective at 37 °C PMID:8335001
- PRB1: null, systematic mutation set, defective internalization of a chimeric Snc1p reporter, GFP-Snc1-Suc2 PMID:19506040
- YNL013C: null, systematic mutation set, nitrogen starvation, class 1 mutant specifically defective in starvation-induced internalization of Mup1p with fluorescen PMID:32744498
- RIM9: null, systematic mutation set, defective internalization of a chimeric Snc1p reporter, GFP-Snc1-Suc2 PMID:19506040; null, systematic mutation set, nitrogen starvation, class 1 mutant specifically defective in starvation-induced internalization of Mup1p with fluorescen PMID:32744498
- PEX22: null, systematic mutation set, defective internalization of a chimeric Snc1p reporter, GFP-Snc1-Suc2 PMID:19506040
- MED1: null, systematic mutation set, defective internalization of a chimeric Snc1p reporter, GFP-Snc1-Suc2 PMID:19506040
- ARV1: null, classical genetics PMID:15173322
- ELP4: null, systematic mutation set, defective internalization of a chimeric Snc1p reporter, GFP-Snc1-Suc2 PMID:19506040
- ERP5: null, systematic mutation set, nitrogen starvation, class 1 mutant specifically defective in starvation-induced internalization of Mup1p with fluorescen PMID:32744498
- CKA1: null, systematic mutation set, nitrogen starvation, class 1 mutant specifically defective in starvation-induced internalization of Mup1p with fluorescen PMID:32744498
- OPY1: null, systematic mutation set, nitrogen starvation, class 1 mutant specifically defective in starvation-induced internalization of Mup1p with fluorescen PMID:32744498
- RGL1: null, systematic mutation set, defective internalization of a chimeric Snc1p reporter, GFP-Snc1-Suc2 PMID:19506040
- YBR144C: null, systematic mutation set, defective internalization of a chimeric Snc1p reporter, GFP-Snc1-Suc2 PMID:19506040
- YMR316C-A: null, systematic mutation set, defective internalization of a chimeric Snc1p reporter, GFP-Snc1-Suc2 PMID:19506040
- KAP120: null, classical genetics PMID:17286805
- YGL072C: null, systematic mutation set, defective internalization of a chimeric Snc1p reporter, GFP-Snc1-Suc2 PMID:19506040
- YGL149W: null, systematic mutation set, defective internalization of a chimeric Snc1p reporter, GFP-Snc1-Suc2 PMID:19506040
- SNL1: null, systematic mutation set, nitrogen starvation, class 1 mutant specifically defective in starvation-induced internalization of Mup1p with fluorescen PMID:32744498
- VPS36: null, systematic mutation set, defective internalization of a chimeric Snc1p reporter, GFP-Snc1-Suc2 PMID:19506040; null, classical genetics, methionine excess, defective internalization in methionine-induced endocytosis of Mup1p with fluorescence remaining at  PMID:32744498; null, systematic mutation set, nitrogen starvation, class 3 mutant specifically defective in starvation-induced sorting of internalized Mup1p with fluor PMID:32744498
- GAL1: null, systematic mutation set, nitrogen starvation, class 1 mutant specifically defective in starvation-induced internalization of Mup1p with fluorescen PMID:32744498
- GVP36: null, classical genetics, defective fluid-phase endocytosis PMID:18156177; null, systematic mutation set, nitrogen starvation, class 1 mutant specifically defective in starvation-induced internalization of Mup1p with fluorescen PMID:32744498
- COM2: null, systematic mutation set, defective internalization of a chimeric Snc1p reporter, GFP-Snc1-Suc2 PMID:19506040
- MDM10: null, systematic mutation set, defective internalization of a chimeric Snc1p reporter, GFP-Snc1-Suc2 PMID:19506040
- DNL4: null, systematic mutation set, nitrogen starvation, class 1 mutant specifically defective in starvation-induced internalization of Mup1p with fluorescen PMID:32744498
- TYR1: null, systematic mutation set, nitrogen starvation, class 1 mutant specifically defective in starvation-induced internalization of Mup1p with fluorescen PMID:32744498
- CNN1: null, systematic mutation set, nitrogen starvation, class 1 mutant specifically defective in starvation-induced internalization of Mup1p with fluorescen PMID:32744498
- PBS2: null, systematic mutation set, defective internalization of a chimeric Snc1p reporter, GFP-Snc1-Suc2 PMID:19506040
- SNF6 (Snf6p): null, systematic mutation set, defective internalization of a chimeric Snc1p reporter, GFP-Snc1-Suc2 PMID:19506040
- HSE1: null, systematic mutation set, defective internalization of a chimeric Snc1p reporter, GFP-Snc1-Suc2 PMID:19506040
- NHX1: null, classical genetics, methionine excess, defective internalization in methionine-induced endocytosis of Mup1p with fluorescence remaining at  PMID:32744498; null, systematic mutation set, nitrogen starvation, class 2 mutant specifically defective in starvation-induced sorting of internalized Mup1p with fluor PMID:32744498
- RIM101 (alkaline-responsive transcriptional regulator RIM101): null, systematic mutation set, defective internalization of a chimeric Snc1p reporter, GFP-Snc1-Suc2 PMID:19506040; null, systematic mutation set, nitrogen starvation, class 1 mutant specifically defective in starvation-induced internalization of Mup1p with fluorescen PMID:32744498
- STM1: null, systematic mutation set, defective internalization of a chimeric Snc1p reporter, GFP-Snc1-Suc2 PMID:19506040
- VPS55: null, systematic mutation set, defective internalization of a chimeric Snc1p reporter, GFP-Snc1-Suc2 PMID:19506040
- SDS3 (Sds3p): null, systematic mutation set, defective internalization of a chimeric Snc1p reporter, GFP-Snc1-Suc2 PMID:19506040
- IRE1: null, systematic mutation set, defective internalization of a chimeric Snc1p reporter, GFP-Snc1-Suc2 PMID:19506040
- ELF1: null, systematic mutation set, defective internalization of a chimeric Snc1p reporter, GFP-Snc1-Suc2 PMID:19506040
- GCR2 (Gcr2p): null, systematic mutation set, defective internalization of a chimeric Snc1p reporter, GFP-Snc1-Suc2 PMID:19506040
- SPF1: null, systematic mutation set, defective internalization of a chimeric Snc1p reporter, GFP-Snc1-Suc2 PMID:19506040
- YNL198C: null, systematic mutation set, defective internalization of a chimeric Snc1p reporter, GFP-Snc1-Suc2 PMID:19506040
- YCL046W: null, systematic mutation set, defective internalization of a chimeric Snc1p reporter, GFP-Snc1-Suc2 PMID:19506040
- CIK1: null, systematic mutation set, defective internalization of a chimeric Snc1p reporter, GFP-Snc1-Suc2 PMID:19506040
- FMC1: null, systematic mutation set, nitrogen starvation, class 1 mutant specifically defective in starvation-induced internalization of Mup1p with fluorescen PMID:32744498
- NPT1: null, systematic mutation set, defective internalization of a chimeric Snc1p reporter, GFP-Snc1-Suc2 PMID:19506040
- YJL215C: null, systematic mutation set, defective internalization of a chimeric Snc1p reporter, GFP-Snc1-Suc2 PMID:19506040
- NMA111: null, systematic mutation set, defective internalization of a chimeric Snc1p reporter, GFP-Snc1-Suc2 PMID:19506040
- LDB7: null, systematic mutation set, defective internalization of a chimeric Snc1p reporter, GFP-Snc1-Suc2 PMID:19506040
- MDM12: null, systematic mutation set, defective internalization of a chimeric Snc1p reporter, GFP-Snc1-Suc2 PMID:19506040
- YGR126W: null, systematic mutation set, defective internalization of a chimeric Snc1p reporter, GFP-Snc1-Suc2 PMID:19506040
- PEP12: null, systematic mutation set, defective internalization of a chimeric Snc1p reporter, GFP-Snc1-Suc2 PMID:19506040
- IES4 (Ies4p): null, systematic mutation set, defective internalization of a chimeric Snc1p reporter, GFP-Snc1-Suc2 PMID:19506040
- KEX2 (kexin KEX2): null, systematic mutation set, defective internalization of a chimeric Snc1p reporter, GFP-Snc1-Suc2 PMID:19506040
- IPT1: null, systematic mutation set, defective internalization of a chimeric Snc1p reporter, GFP-Snc1-Suc2 PMID:19506040
- ICE2: null, systematic mutation set, defective internalization of a chimeric Snc1p reporter, GFP-Snc1-Suc2 PMID:19506040
- YGR117C: null, systematic mutation set, nitrogen starvation, class 1 mutant specifically defective in starvation-induced internalization of Mup1p with fluorescen PMID:32744498
- VPS28: null, classical genetics, methionine excess, defective internalization in methionine-induced endocytosis of Mup1p with fluorescence remaining at  PMID:32744498; null, systematic mutation set, nitrogen starvation, class 3 mutant specifically defective in starvation-induced sorting of internalized Mup1p with fluor PMID:32744498
- SHP1: null, systematic mutation set, defective internalization of a chimeric Snc1p reporter, GFP-Snc1-Suc2 PMID:19506040
- POP2: null, systematic mutation set, defective internalization of a chimeric Snc1p reporter, GFP-Snc1-Suc2 PMID:19506040
- APL4: null, systematic mutation set, defective internalization of a chimeric Snc1p reporter, GFP-Snc1-Suc2 PMID:19506040
- CHC1: null, classical genetics, moderate defect in fluid-phase endocytosis PMID:24039741
- RSC1: null, systematic mutation set, defective internalization of a chimeric Snc1p reporter, GFP-Snc1-Suc2 PMID:19506040
- ILM1 (Ilm1p): null, systematic mutation set, defective internalization of a chimeric Snc1p reporter, GFP-Snc1-Suc2 PMID:19506040
- DID4: null, systematic mutation set, defective internalization of a chimeric Snc1p reporter, GFP-Snc1-Suc2 PMID:19506040; null, classical genetics, methionine excess, defective internalization in methionine-induced endocytosis of Mup1p with fluorescence remaining at  PMID:32744498; null, systematic mutation set, nitrogen starvation, class 3 mutant specifically defective in starvation-induced sorting of internalized Mup1p with fluor PMID:32744498
- MRP51: null, systematic mutation set, defective internalization of a chimeric Snc1p reporter, GFP-Snc1-Suc2 PMID:19506040
- VPS1: null, systematic mutation set, defective internalization of a chimeric Snc1p reporter, GFP-Snc1-Suc2 PMID:19506040; null, classical genetics, methionine excess, defective internalization in methionine-induced endocytosis of Mup1p with fluorescence remaining at  PMID:32744498; null, systematic mutation set, nitrogen starvation, class 2 mutant specifically defective in starvation-induced sorting of internalized Mup1p with fluor PMID:32744498
- VAC8: null, systematic mutation set, defective internalization of a chimeric Snc1p reporter, GFP-Snc1-Suc2 PMID:19506040
- SLG1: null, systematic mutation set, defective internalization of a chimeric Snc1p reporter, GFP-Snc1-Suc2 PMID:19506040
- BST1: null, systematic mutation set, defective internalization of a chimeric Snc1p reporter, GFP-Snc1-Suc2 PMID:19506040
- PPQ1: null, systematic mutation set, defective internalization of a chimeric Snc1p reporter, GFP-Snc1-Suc2 PMID:19506040
- MED2: null, systematic mutation set, defective internalization of a chimeric Snc1p reporter, GFP-Snc1-Suc2 PMID:19506040
- YLR171W: null, systematic mutation set, defective internalization of a chimeric Snc1p reporter, GFP-Snc1-Suc2 PMID:19506040
- SVF1: null, systematic mutation set, defective internalization of a chimeric Snc1p reporter, GFP-Snc1-Suc2 PMID:19506040
- GAS1: null, systematic mutation set, defective internalization of a chimeric Snc1p reporter, GFP-Snc1-Suc2 PMID:19506040
- DYN2: null, systematic mutation set, defective internalization of a chimeric Snc1p reporter, GFP-Snc1-Suc2 PMID:19506040
- TIS11: null, systematic mutation set, defective internalization of a chimeric Snc1p reporter, GFP-Snc1-Suc2 PMID:19506040
- LCB1: conditional, classical genetics, elevated temperature (37°C), uptake is defective at 37 deg C but not at 24 deg C PMID:7929582; conditional, classical genetics, permissive temperature (24°C), defective fluid-phase endocytosis PMID:7929582
- EAP1: null, systematic mutation set, defective internalization of a chimeric Snc1p reporter, GFP-Snc1-Suc2 PMID:19506040
- ECM21: null, classical genetics, stress induced endocytosis through addition of cycloheximide PMID:18976803; reduction of function, classical genetics, stress induced endocytosis through addition of cycloheximide PMID:18976803; null, classical genetics, nitrogen starvation, defective in starvation-induced internalization of Can1p with fluorescence remaining at the plasma m PMID:32744498; 9 more
- LMO1: null, systematic mutation set, nitrogen starvation, class 1 mutant specifically defective in starvation-induced internalization of Mup1p with fluorescen PMID:32744498
- PUS1: null, systematic mutation set, defective internalization of a chimeric Snc1p reporter, GFP-Snc1-Suc2 PMID:19506040
- STB6: null, systematic mutation set, defective internalization of a chimeric Snc1p reporter, GFP-Snc1-Suc2 PMID:19506040
- NCW2: null, systematic mutation set, nitrogen starvation, class 1 mutant specifically defective in starvation-induced internalization of Mup1p with fluorescen PMID:32744498
- CNM1: null, systematic mutation set, nitrogen starvation, class 1 mutant specifically defective in starvation-induced internalization of Mup1p with fluorescen PMID:32744498
- ANP1: null, systematic mutation set, defective internalization of a chimeric Snc1p reporter, GFP-Snc1-Suc2 PMID:19506040
- PEP4 (proteinase A): null, classical genetics, methionine excess, defective internalization in methionine-induced endocytosis of Mup1p with fluorescence remaining at  PMID:32744498; null, systematic mutation set, nitrogen starvation, class 4 mutant specifically defective in starvation-induced vacuolar degradation of internalized Mup PMID:32744498
- IRS4: null, systematic mutation set, nitrogen starvation, class 1 mutant specifically defective in starvation-induced internalization of Mup1p with fluorescen PMID:32744498
- YKL136W: null, systematic mutation set, defective internalization of a chimeric Snc1p reporter, GFP-Snc1-Suc2 PMID:19506040
- ROM2 (Rho family guanine nucleotide exchange factor ROM2): null, systematic mutation set, defective internalization of a chimeric Snc1p reporter, GFP-Snc1-Suc2 PMID:19506040
- SUR1: null, systematic mutation set, defective internalization of a chimeric Snc1p reporter, GFP-Snc1-Suc2 PMID:19506040
- SNF5: null, systematic mutation set, defective internalization of a chimeric Snc1p reporter, GFP-Snc1-Suc2 PMID:19506040
- AIM10: null, systematic mutation set, defective internalization of a chimeric Snc1p reporter, GFP-Snc1-Suc2 PMID:19506040
- POG1: null, systematic mutation set, nitrogen starvation, class 1 mutant specifically defective in starvation-induced internalization of Mup1p with fluorescen PMID:32744498
- GPP1: null, systematic mutation set, nitrogen starvation, class 1 mutant specifically defective in starvation-induced internalization of Mup1p with fluorescen PMID:32744498
- YOL036W: null, systematic mutation set, defective internalization of a chimeric Snc1p reporter, GFP-Snc1-Suc2 PMID:19506040
- SDD2: null, systematic mutation set, defective internalization of a chimeric Snc1p reporter, GFP-Snc1-Suc2 PMID:19506040
- MDM34: null, systematic mutation set, defective internalization of a chimeric Snc1p reporter, GFP-Snc1-Suc2 PMID:19506040
- YKR005C: null, systematic mutation set, nitrogen starvation, class 1 mutant specifically defective in starvation-induced internalization of Mup1p with fluorescen PMID:32744498
- MTC4: null, systematic mutation set, defective internalization of a chimeric Snc1p reporter, GFP-Snc1-Suc2 PMID:19506040
- VMA16: null, systematic mutation set, defective internalization of a chimeric Snc1p reporter, GFP-Snc1-Suc2 PMID:19506040
- OPI8: null, systematic mutation set, defective internalization of a chimeric Snc1p reporter, GFP-Snc1-Suc2 PMID:19506040; null, classical genetics, methionine excess, defective internalization in methionine-induced endocytosis of Mup1p with fluorescence remaining at  PMID:32744498; null, systematic mutation set, nitrogen starvation, class 3 mutant specifically defective in starvation-induced sorting of internalized Mup1p with fluor PMID:32744498
- PHO23: null, systematic mutation set, defective internalization of a chimeric Snc1p reporter, GFP-Snc1-Suc2 PMID:19506040
- UBI4: null, systematic mutation set, defective internalization of a chimeric Snc1p reporter, GFP-Snc1-Suc2 PMID:19506040
- YDR442W: null, systematic mutation set, defective internalization of a chimeric Snc1p reporter, GFP-Snc1-Suc2 PMID:19506040
- RGA1: null, systematic mutation set, defective internalization of a chimeric Snc1p reporter, GFP-Snc1-Suc2 PMID:19506040
- RRT7: null, systematic mutation set, defective internalization of a chimeric Snc1p reporter, GFP-Snc1-Suc2 PMID:19506040
- HTA1: null, systematic mutation set, defective internalization of a chimeric Snc1p reporter, GFP-Snc1-Suc2 PMID:19506040
- YJL175W: null, systematic mutation set, defective internalization of a chimeric Snc1p reporter, GFP-Snc1-Suc2 PMID:19506040
- ERP4: null, systematic mutation set, defective internalization of a chimeric Snc1p reporter, GFP-Snc1-Suc2 PMID:19506040
- YKE2: null, systematic mutation set, defective internalization of a chimeric Snc1p reporter, GFP-Snc1-Suc2 PMID:19506040
- YER187W: null, systematic mutation set, defective internalization of a chimeric Snc1p reporter, GFP-Snc1-Suc2 PMID:19506040
- MSS4: conditional, classical genetics, elevated temperature (37°C), defective fluid-phase endocytosis PMID:12079494; conditional, classical genetics, elevated temperature (37°C), defective receptor-mediated endocytosis PMID:12079494
- SLM6: null, systematic mutation set, defective internalization of a chimeric Snc1p reporter, GFP-Snc1-Suc2 PMID:19506040
- FLC2: null, systematic mutation set, defective internalization of a chimeric Snc1p reporter, GFP-Snc1-Suc2 PMID:19506040
- YBL083C: null, systematic mutation set, defective internalization of a chimeric Snc1p reporter, GFP-Snc1-Suc2 PMID:19506040
- ROD1: null, classical genetics, nitrogen starvation, reduction in starvation-induced endocytosis of Hxt3p; fluorescence remains at the plasma membrane, a PMID:32744498
- MMS1 (Mms1p): null, systematic mutation set, defective internalization of a chimeric Snc1p reporter, GFP-Snc1-Suc2 PMID:19506040
- LDB17: null, classical genetics, defective internalization of a chimeric Snc1p reporter, GFP-Snc1-Suc2 reporter PMID:19506040; null, systematic mutation set, defective internalization of a chimeric Snc1p reporter, GFP-Snc1-Suc2 PMID:19506040
- RSM25: null, systematic mutation set, defective internalization of a chimeric Snc1p reporter, GFP-Snc1-Suc2 PMID:19506040
- MVB12: null, systematic mutation set, defective internalization of a chimeric Snc1p reporter, GFP-Snc1-Suc2 PMID:19506040
- TEF4: null, systematic mutation set, defective internalization of a chimeric Snc1p reporter, GFP-Snc1-Suc2 PMID:19506040
- MET14: null, systematic mutation set, defective internalization of a chimeric Snc1p reporter, GFP-Snc1-Suc2 PMID:19506040
- IES2: null, systematic mutation set, defective internalization of a chimeric Snc1p reporter, GFP-Snc1-Suc2 PMID:19506040; null, systematic mutation set, nitrogen starvation, class 1 mutant specifically defective in starvation-induced internalization of Mup1p with fluorescen PMID:32744498
- SPC72: null, systematic mutation set, defective internalization of a chimeric Snc1p reporter, GFP-Snc1-Suc2 PMID:19506040
- LDB16: null, systematic mutation set, defective internalization of a chimeric Snc1p reporter, GFP-Snc1-Suc2 PMID:19506040; null, systematic mutation set, nitrogen starvation, class 1 mutant specifically defective in starvation-induced internalization of Mup1p with fluorescen PMID:32744498
- ERG4: null, systematic mutation set, defective internalization of a chimeric Snc1p reporter, GFP-Snc1-Suc2 PMID:19506040
- MRPL17 (mitochondrial 54S ribosomal protein mL46 MRPL17): null, systematic mutation set, defective internalization of a chimeric Snc1p reporter, GFP-Snc1-Suc2 PMID:19506040
- YDL023C: null, systematic mutation set, defective internalization of a chimeric Snc1p reporter, GFP-Snc1-Suc2 PMID:19506040
- CDC40: null, systematic mutation set, defective internalization of a chimeric Snc1p reporter, GFP-Snc1-Suc2 PMID:19506040
- PRK1: overexpression, classical genetics, reduction in fluid-phase endocytosis PMID:11739778; overexpression, classical genetics, reduction in the endocytosis of uracil permease, a membrane protein PMID:11739778
- PUF4: null, systematic mutation set, defective internalization of a chimeric Snc1p reporter, GFP-Snc1-Suc2 PMID:19506040
- IES1: null, systematic mutation set, defective internalization of a chimeric Snc1p reporter, GFP-Snc1-Suc2 PMID:19506040
- OPI6: null, systematic mutation set, defective internalization of a chimeric Snc1p reporter, GFP-Snc1-Suc2 PMID:19506040
- EAF6: null, systematic mutation set, defective internalization of a chimeric Snc1p reporter, GFP-Snc1-Suc2 PMID:19506040
- MNN5: null, systematic mutation set, nitrogen starvation, class 1 mutant specifically defective in starvation-induced internalization of Mup1p with fluorescen PMID:32744498
- VPS27: null, systematic mutation set, defective internalization of a chimeric Snc1p reporter, GFP-Snc1-Suc2 PMID:19506040; null, classical genetics, methionine excess, defective internalization in methionine-induced endocytosis of Mup1p with fluorescence remaining at  PMID:32744498; null, systematic mutation set, nitrogen starvation, class 3 mutant specifically defective in starvation-induced sorting of internalized Mup1p with fluor PMID:32744498
- ADA2 (chromatin-binding transcription regulator ADA2): null, systematic mutation set, defective internalization of a chimeric Snc1p reporter, GFP-Snc1-Suc2 PMID:19506040
- GAL83: null, systematic mutation set, nitrogen starvation, class 1 mutant specifically defective in starvation-induced internalization of Mup1p with fluorescen PMID:32744498
- EMC2: null, systematic mutation set, defective internalization of a chimeric Snc1p reporter, GFP-Snc1-Suc2 PMID:19506040
- SDD3: null, classical genetics, defective internalization of a chimeric Snc1p reporter, GFP-Snc1-Suc2 reporter PMID:19506040
- YIL163C: null, systematic mutation set, defective internalization of a chimeric Snc1p reporter, GFP-Snc1-Suc2 PMID:19506040
- SPT20: null, systematic mutation set, nitrogen starvation, class 1 mutant defective in starvation-induced internalization of Mup1p with fluorescence remaining  PMID:32744498
- RIM8: null, systematic mutation set, defective internalization of a chimeric Snc1p reporter, GFP-Snc1-Suc2 PMID:19506040
- SWA2: null, classical genetics, moderate defect in fluid-phase endocytosis PMID:24039741
- RVS161: null, classical genetics, defective internalization of a chimeric Snc1p reporter, GFP-Snc1-Suc2 reporter PMID:19506040; null, systematic mutation set, defective internalization of a chimeric Snc1p reporter, GFP-Snc1-Suc2 PMID:19506040; null, classical genetics, severe defect in fluid-phase endocytosis PMID:24039741
- RIM20: null, systematic mutation set, defective internalization of a chimeric Snc1p reporter, GFP-Snc1-Suc2 PMID:19506040
- VAM6: null, classical genetics, methionine excess, defective internalization in methionine-induced endocytosis of Mup1p with fluorescence remaining at  PMID:32744498; null, systematic mutation set, nitrogen starvation, class 2 mutant specifically defective in starvation-induced sorting of internalized Mup1p with fluor PMID:32744498
- BNA3: null, systematic mutation set, defective internalization of a chimeric Snc1p reporter, GFP-Snc1-Suc2 PMID:19506040
- SGF73: null, systematic mutation set, defective internalization of a chimeric Snc1p reporter, GFP-Snc1-Suc2 PMID:19506040
- RPL21B: null, systematic mutation set, defective internalization of a chimeric Snc1p reporter, GFP-Snc1-Suc2 PMID:19506040
- FMP33: null, systematic mutation set, nitrogen starvation, class 1 mutant specifically defective in starvation-induced internalization of Mup1p with fluorescen PMID:32744498
- AHK1: null, systematic mutation set, defective internalization of a chimeric Snc1p reporter, GFP-Snc1-Suc2 PMID:19506040
- YHL041W: null, systematic mutation set, nitrogen starvation, class 1 mutant specifically defective in starvation-induced internalization of Mup1p with fluorescen PMID:32744498
- YLR358C: null, systematic mutation set, defective internalization of a chimeric Snc1p reporter, GFP-Snc1-Suc2 PMID:19506040
- VPS68: null, systematic mutation set, defective internalization of a chimeric Snc1p reporter, GFP-Snc1-Suc2 PMID:19506040
- ECM27: null, systematic mutation set, defective internalization of a chimeric Snc1p reporter, GFP-Snc1-Suc2 PMID:19506040
- BSC4: null, systematic mutation set, defective internalization of a chimeric Snc1p reporter, GFP-Snc1-Suc2 PMID:19506040
- ARP8: null, systematic mutation set, defective internalization of a chimeric Snc1p reporter, GFP-Snc1-Suc2 PMID:19506040
- ECM25: null, classical genetics, mild defect in fluid-phase endocytosis PMID:34010635
- FKS1: conditional, classical genetics, elevated temperature (37°C), Lucifer yellow accumulation in the vacuole is reduced PMID:20124029
- YIP4: null, systematic mutation set, defective internalization of a chimeric Snc1p reporter, GFP-Snc1-Suc2 PMID:19506040
- MOT1: conditional, classical genetics, permissive temperature (24°C), defective fluid-phase endocytosis PMID:7929582; conditional, classical genetics, permissive temperature (24°C), uptake was defective both at 24 deg C, and at 37 deg C PMID:7929582
- ERG6: null, systematic mutation set, defective internalization of a chimeric Snc1p reporter, GFP-Snc1-Suc2 PMID:19506040

Further genes annotated to more specific terms (9):
ATG8, CCZ1, ERV14, GCS1, GLC7, PKH1, ROG3, TSC11, YPK1

Child terms with annotated genes: endocytosis: decreased (sirolimus) (8); endocytosis: decreased (cycloheximide) (3); endocytosis: decreased (FM 4-64 dye) (1); endocytosis: decreased (hydrogen peroxide) (1)
